phosphoribosyl-ATP diphosphatase activity
Candida albicans SC5314, Gene Ontology annotations

Catalysis of the reaction: 1-(5-phospho-D-ribosyl)-ATP + H2O = 1-(5-phosphonatoribosyl)-5'-AMP + diphosphate + H+.

Identifier: GO:0004636
Synonyms: phosphoribosyl-ATP pyrophosphatase activity
Parent terms: is a pyrophosphatase activity
Aspect: molecular function
Evidence codes: IGI genetic interaction; ISS sequence or structural similarity

Genes annotated directly (1):
- HIS4 (trifunctional histidinol dehydrogenase/phosphoribosyl-AMP cyclohydrolase/phosphoribosyl-ATP diphosphatase): enables, IGI with SGD:S000000535 PMID:2163392; ISS PMID:9778800
